CHST11 (Homo sapiens): relations recorded in MSigDB transcription factor motif sets

CHST11 has its expression controlled by FOXN1; GCM1; IRF1; MAX; MYC; MYCN; NR1H4; PAX4; SP1; SP3; ZEB1.